Organism: Homo sapiens
Source: miEAA, miRPathDB GO Biological process mature

microRNAs (15):
hsa-miR-144-3p hsa-miR-155-5p hsa-miR-100-5p hsa-miR-29a-3p hsa-miR-21-5p hsa-miR-1180-3p hsa-miR-29b-3p hsa-miR-92a-3p hsa-miR-6797-3p hsa-miR-183-5p hsa-miR-425-5p hsa-miR-199a-5p hsa-let-7b-5p hsa-miR-6076 hsa-miR-6755-3p

microRNA set: positive regulation of cellular protein catabolic process
